Disease: neurodevelopmental disorder with structural brain abnormalities and craniofacial abnormalities
Species: Mus musculus
Database: Alliance of Genome Resources disease annotations
Description: A congenital nervous system abnormality characterized by ventriculomegaly, cerebellar hypoplasia, corpus callosum agenesis, abnormal head size, and abnormal craniofacial and skeletal defects including bilateral clubfeet that has material basis in homozygous mutation in the SNAPIN gene on chromosome 1q21.
Identifier: DOID:0070714
Synonyms: NEDBAC
Parent terms: is a autosomal recessive disease; is a congenital nervous system abnormality
Evidence codes: IEA electronic annotation

Associated genes (1):
- Snapin (SNAP-associated protein): implicated via orthology, IEA based on SNAPIN (Hsa)
